Gene list: TIMP1
Species: Homo sapiens
Database: Harmonizome dataset Pathway Commons Protein-Protein Interactions
Description: TIMP metallopeptidase inhibitor 1. This gene belongs to the TIMP gene family. The proteins encoded by this gene family are natural inhibitors of the matrix metalloproteinases (MMPs), a group of peptidases involved in degradation of the extracellular matrix. In addition to its inhibitory role against most of the known MMPs, the encoded protein is able to promote cell proliferation in a wide range of cell types, and may also have an anti-apoptotic function. Transcription of this gene is highly inducible in response to many cytokines and hormones. In addition, the expression from some but not all inactive X chromosomes suggests that this gene inactivation is polymorphic in human females. This gene is located within intron 6 of the synapsin I gene and is transcribed in the opposite direction. [provided by RefSeq, Jul 2008] (NCBI Entrez Gene Database, 7076)
Link: http://www.ncbi.nlm.nih.gov/gene/7076
Set type: interacting protein
Association: protein-protein associations from low-throughput or high-throughput protein-protein interaction data
Measurement: association by data aggregation

Genes (14):
ZBTB16 EEF1B2 ECH1 MMP9 RECQL5 CD63 MMP2 MMP1 LRP1 SUMO2 MMP3 FBXO6 MYOC UBC
